TBX3 20139965 CHIPSEQ MESC MOUSE
Mus musculus (genes given as human orthologs), ChEA3, literature ChIP-seq library

Content: genes bound by the factor in one published ChIP-seq study

Putative targets (852):
NTRK2, TRRAP, CHL1, MYO3B, DDX47, FARSA, VANGL1, NUBPL, ADAMTS2, SVIL, PNPLA6, POU4F1, DTWD2, HOXB1, ZEB2, NKX6-1, FGFR2, IFITM2, SKAP1, SASH1, SEC61B, THAP11, COL4A6, AP2S1, EXT1,
AZI2, PLEKHA4, CPNE8, PDE3A, GOT2, SOX4, ID3, BARX2, NF2, ENAH, IFT74, CASZ1, PDZD2, MRPL34, SETD6, KCNIP4, FOXO1, SNX17, LTA4H, CDH4, BSND, PRKG1, NAA38, ARHGAP10, SNX19,
ULK1, OTX2, IGFBP7, GALR1, MCL1, STC2, TPD52, SLC7A7, TLE3, ZFYVE1, ZMAT5, ALDH1B1, QTMAN, SSH3, CTF1, GDF6, RABAC1, ELP6, EIF4A2, MTMR3, ADK, NRF1, NFIB, DLGAP3, FTO,
LITAF, ZHX2, RHPN2, ACSL5, OLFM1, RPN2, AMMECR1, CAPN15, SKI, GTF2I, RYBP, GTF2H4, AADAT, GLI2, RHCG, MORC1, SCMH1, NBR1, ABLIM1, SLC25A16, LRIG2, C1QTNF1, HSD17B3, PHKG2, ABI2,
SMOC2, MTF2, MELTF, S100A8, NUP42, HOMER3, ABCC2, DAD1, ING2, DPEP3, RGMA, POU5F1, SPAG16, TIMM22, STXBP4, YPEL3, RNF150, SIT1, ANKAR, ARL4A, ELAVL2, FAT1, PIGM, ITGA1, KLF7,
BUB3, CTBP2, LARS2, LIN7C, KLHDC7A, IQGAP1, ACACB, EIF4EBP1, JADE1, ISX, CRYGN, SFXN3, APBB1IP, FREM2, CNOT8, RAF1, COL13A1, SLC9A9, MACROH2A1, METRNL, RAB12, AK5, BAIAP2, CSPG5, LRFN2,
NT5E, ADGRD1, B4GALT1, SQOR, NR2F6, SCOC, STK32B, SMPDL3B, HUNK, STARD13, RIMS1, SESN2, PRDM1, PDIA5, PIPOX, TNFRSF19, KLF9, EGR2, DNAJA2, RPL14, AHI1, LY86, IRAG1, EPS15L1, FRMPD1,
HAND1, NUP88, BMI1, TOR3A, INPP5A, TNFAIP8, ORMDL3, DDX23, TMEM9, PITRM1, CNR1, RASEF, GPRASP3, LEMD1, ADGRL2, SLC12A3, BTBD9, SAXO6, DAGLA, TYRO3, OPA1, ASTN2, ASPH, MYC, ACKR1,
CDK14, CADPS, SCNN1G, SLC44A3, CELSR1, FOXN3, PCDH15, ADAMTS6, PEG3, INVS, IPMK, SIPA1L2, POLQ, TNPO3, HDAC9, LHFPL6, UNC13C, COPS5, CRH, RPL41, RDX, PDIA6, PPP6C, GALNT14, GMPR2,
FZD2, DYNC1I2, TLL1, SLC25A24, RAP1GAP2, HCFC1R1, TCP11L2, NCOA7, CLSTN2, TXNL1, RAB6A, MAGI2, AEBP2, SMCR8, PPM1F, GLDC, NSMCE2, DNAJC1, ID2, IFT22, GJA1, TMTC1, NPHP3, IYD, DFFA,
CLYBL, CYB561D2, FOXP4, CD9, CPD, TCF21, CREBL2, SAE1, RAPH1, ARL4C, LDOC1, GBE1, RALGPS2, REEP3, POLR3B, NUTF2, LEFTY1, PPP1R9A, MOB3B, PGK1, CDYL, SLC38A2, PRDM5, CORIN, SPATA9,
GPC6, CHST10, CHST3, RXRA, PALM2AKAP2, SMYD2, CCND2, MAX, ABTB3, NUDCD1, ABCD4, VCAN, CCNL1, CHN2, PREP, DOK5, SGK1, ITGA9, PXK, SLC12A4, NR5A2, KANK2, LMX1B, NABP1, DMRT1,
MYO10, CRYGS, CNOT6, RFX3, THBS2, SULF2, COL14A1, SOX6, DPY19L1, VTI1A, MAGI1, RSPO3, NCOA3, DLGAP2, CTDP1, UNK, PEMT, LRIG1, XRN2, CNPY1, RELN, NCOA1, ST6GALNAC3, TMEM43, CBY2,
SLC35F4, MYBL2, TLK1, MSRA, PRCC, KIT, AP4E1, CACYBP, CHD2, FYCO1, NEIL3, MMP2, NEGR1, MTX2, TRIO, OPRD1, ATG5, TRMT5, PRKAR2A, KRTAP13-1, VCPIP1, PPARGC1A, TERF2, KCNJ9, IL6ST,
AP2M1, SNCA, SERTAD4, CD244, DNMT3B, NUCB2, UGT1A1, MDC1, HNF4A, RFX4, CAVIN1, MTA3, GHR, ZDHHC14, HEG1, SPECC1, FUBP3, ODF1, HRH4, LTBP1, IREB2, PCMTD1, CCNC, NT5DC3, PNP,
LARP7, NACC2, NOS1AP, UTRN, MRPL39, PALLD, RALGAPA1, WNT8A, NCAM1, ZFP90, FSTL5, GSK3A, KCTD3, LARGE1, SNX27, KLF2, PARVG, NPEPL1, PRRC2A, TENM4, HACE1, MID1, DCSTAMP, PLCL2, DNAJC18,
LHX6, CNTN1, MTSS1, NPL, GTPBP2, PLEKHA6, TMEM161B, SERINC3, RTN4IP1, UPK1A, SERTAD2, MYO1B, SPAG17, ATF5, KIF21A, RASIP1, RPS6KA1, KCNH5, TMEM51, GRHL2, SENP6, HSP90B1, LEF1, ST3GAL2, EMP1,
HAS3, NEDD4L, LIFR, UTS2R, SALL4, ZFP42, DNASE1, PRKD1, ARHGEF10, APPL2, CTNNA1, SPIRE1, RBPJ, TSNAXIP1, MBIP, EDIL3, FBLIM1, NDC1, AVEN, EXOC5, SHISA2, MCM5, PTCH1, SLC39A14, LGI1,
NUDT13, FBXO27, MDM2, MYOF, STIM1, RPS24, ASAP1, SKP2, PLD1, PLEKHH2, TMEFF1, CAMTA1, DIS3, PCDHAC1, MAPKBP1, NPAS3, PDE7B, ZRANB2, ARHGEF1, HHIP, CHIC2, RAB10, WNT16, SLC8A3, DKK1,
KLHL28, EEA1, SEZ6L, APOBEC1, SLC25A40, OVOL1, FAABTP, NUFIP2, CHCHD3, CDKN2AIP, OAT, RIN2, NUAK1, PINK1, ECHDC2, ATP2A2, TBC1D1, RPUSD4, POLR3K, ITPR2, KCNK13, CIITA, EPHB4, MAD1L1, ZSCAN22,
GYPA, EPC1, SARS1, ARHGAP17, SEC63, BANP, CRKL, ZBTB44, SULF1, PATJ, DAAM1, DLGAP4, RAB39B, ALK, PHB1, SALL1, ADD3, HPS3, MED17, PRKCB, KLF5, OSM, ZWILCH, EZH2, CNGB3,
ANKRD12, AUTS2, SNX10, PLCB1, EPHB1, SCN3A, ERBB4, PDE1A, BAG1, YIPF5, ZIC5, GALNT10, TRAPPC6B, RND3, SLC6A15, PIP5K1A, CNOT2, ANXA10, LZTFL1, AXIN2, MTMR12, CABIN1, RPL18, TRH, ICE2,
PTPRT, TMEM130, ADAM12, FBXO22, KCNH1, SLC35A3, SLC28A1, PHC1, CREB5, CACNA1S, ATXN10, HSPB8, SFI1, A1BG, FZD8, NPFFR2, CD33, PPP2R5E, TNPO2, IMMP2L, ARHGEF3, ACSS1, NXNL2, CLTC, BTG1,
USP5, OASL, SCN8A, YBX3, DLG4, GPR83, ABHD8, ST8SIA1, DTWD1, CDH12, STK38, NR2F2, KLF4, PTPRG, BMP4, GRSF1, SIPA1L3, HACL2, TMEM115, EOMES, NUDT21, RIMS2, PTH1R, FAHD1, GGTA1P,
MAP4K3, IRX6, MAPRE2, LYZL1, CACNA1C, DTD1, TRAM2, CCDC85A, SFMBT2, KBTBD7, ARG1, NEDD1, MYCN, PCDH9, RIF1, RAD23B, NR2E1, ZFYVE19, RRS1, INA, ELOVL6, EXD1, ANK1, SEMA5B, XRCC2,
ACACA, GCNT1, ZRANB3, ZIC3, NR1D1, KCTD15, DTNB, LRRC20, FRMD4A, ETS1, DDIT4, FLI1, COL23A1, GSPT1, ACAN, IZUMO1, DOCK1, RPL11, SRP9, PAQR8, PJA1, GTF2A1, TMEM132D, LIPC, ZDHHC2,
LRBA, PTPN3, GGPS1, SCN5A, NDUFS5, GLIS2, PRDM14, RANBP10, SYT3, THAP12, C1QTNF3, KHDRBS1, PIGK, RFC3, CLPB, FARS2, ADGRE5, GLIS3, PHF12, KATNAL2, BACE2, GATA3, GZMK, OTUD5, DPPA3,
DIP2C, PLCG2, CHRDL1, GPBP1, FBXO8, GPR151, M6PR, PDE7A, IFRD2, TCEA1, MLLT6, PLXDC2, PDE6D, TOX3, GNG10, LOXL1, SUMO3, SERPING1, FBXO47, CHD1, DGUOK, QRFPR, ANKRD13A, EHMT1, IGDCC3,
GFUS, THSD4, CTPS1, SCG3, SPRED1, PRDM16, GPC4, ARID5B, DAP, EBF1, JARID2, TDH, RAB29, DACT1, KCNA3, NELFA, RFFL, PAPPA, CHMP4B, PTGER2, ANP32A, COL16A1, PDE4D, FRYL, PPM1A,
ZNRF1, ADAM19, AMPH, LARS1, CDK5RAP2, ARMC2, CSMD3, SOSTDC1, STAU1, NCLN, MSTN, SCARB2, MED12, JOSD2, PDCD6IP, GSE1, APOB, TMEM106B, MCF2L, EPB41L3, ZSWIM4, RGS1, CTU1, PLXDC1, ZCRB1,
SOX5, ALKBH8, PAX6, SLC1A3, ZNRF2, DSTYK, B3GNT7, GLCCI1, CALCOCO1, IFT122, WAPL, PRDM10, FLRT2, TRIM36, GAN, DOCK2, INPP4B, YES1, PMS1, CEP112, TMEM100, DENND2C, NKX2-1, DNMT3A, PPRC1,
ABCF2, SP8, EPS8, HOXB13, NFATC4, SIRT1, SYT7, FANCL, SKOR2, CD86, BDKRB2, MAPK10, ZBTB7B, TENM1, CSNK1A1, PCDH7, AGR3, GALNT7, HESX1, RAP1B, GRAMD2B, LRP2, USP48, MYO9B, TRPM3,
COCH, ITPRID1, MBP, PAFAH2, KCNH8, LNPEP, RBFOX1, SOX9, SAP130, AKT2, PTGR3, SEMA6A, KCNA2, COL18A1, FGR, TWF2, B3GNT2, PLPP4, OSBPL5, TOX, NTN1, ATOH7, CTLA4, COBL, GFM1,
TIMM13, PPHLN1, FAR1, PPP2R5B, FLT1, NICN1, DR1, DPM1, HK1, PCCA, EGF, ARSK, MMACHC, MAF1, SLC35B4, STK31, YPEL2, TPK1, SPOCK1, RNF152, CSRNP1, MCM2, PNPLA7, SMARCA5, FBXL19,
FRZB, BCOR
